Organism: Gallus gallus
Source: Gene Ontology annotations
Aspect: biological process
Evidence codes: IBA biological aspect of ancestor; IEA electronic annotation; ISS sequence or structural similarity

Genes annotated directly (2):
- MACO1 (macoilin 1): involved in, IEA; IBA
- OLFM1 (olfactomedin 1): involved in, ISS

GO term: neuronal signal transduction
The process in which an activated neuronal cell receptor conveys information down a signaling pathway, resulting in a change in the function or state of a cell. This process may be intracellular or intercellular.
Identifier: GO:0023041
Parent terms: is a signal transduction
